actomyosin contractile ring
Dictyostelium discoideum, Gene Ontology annotations

A cytoskeletal structure composed of actin filaments and myosin that forms beneath the plasma membrane of many cells, including animal cells and yeast cells, in a plane perpendicular to the axis of the spindle, i.e. the cell division plane. In animal cells, the contractile ring is located at the cleavage furrow. In budding fungal cells, e.g. mitotic S. cerevisiae cells, the contractile ring forms at the mother-bud neck before mitosis.

Identifier: GO:0005826
Synonyms: CAR; contractile actomyosin ring
Parent terms: is a contractile ring; part of cortical actin cytoskeleton; part of cell division site
Aspect: cellular component
Evidence codes: IBA biological aspect of ancestor; IDA direct assay

Genes annotated directly (7):
- ak1 (Alpha kinase family protein): is active in, IBA
- ctxA (actin binding protein): is active in, IDA PMID:15014435
- mhcA (myosin II heavy chain): is active in, IDA PMID:9238018
- mhkA (Alpha kinase family protein): is active in, IBA
- mhkB (Alpha kinase family protein): is active in, IBA | located in, IDA PMID:15987738
- mhkC (Alpha kinase family protein): is active in, IBA | located in, IDA PMID:12475956; IDA PMID:15987738
- mhkD (Alpha kinase family protein): is active in, IBA
